Organism: Homo sapiens
Source: DisGeNET, all sources
Class: Finding

Score 0.1 to 0.3 (6):
- COL2A1 (collagen type II alpha 1 chain)
- PITX1 (paired like homeodomain 1)
- SHOX (SHOX homeobox)
- TBX5 (T-box transcription factor 5)
- RECQL4 (RecQ like helicase 4)
- NIN (ninein)

Disease: Abnormality of the carpal bones
UMLS: C1840535
